# cyclic-nucleotide phosphodiesterase activity

Organism: Homo sapiens
Source: Harmonizome dataset GO Molecular Function Annotations 2025
Set type: molecular function
Association: gene-molecular function associations from curated gene annotations
Measurement: association by literature curation

Catalysis of the reaction: a nucleoside cyclic phosphate + H2O = a nucleoside phosphate. (Gene Ontology, GO_0004112)

Genes (9):
ADPRM NPPC PDE10A PDE11A PDE3A PDE3B PDE4D PDE5A PDE9A

Link: http://amigo.geneontology.org/amigo/term/GO:0004112
